# serotonin:sodium:chloride symporter activity (GO:0005335)

Organism: Mus musculus
Source: miEAA, GO Annotations indirect mature

microRNAs (4):
mmu-miR-16-5p, mmu-miR-24-3p, mmu-miR-340-5p, mmu-miR-362-5p
